Organism: Rattus norvegicus
Source: Alliance of Genome Resources disease annotations
Evidence codes: IEA electronic annotation; IEP expression pattern

Associated genes (13):
- Setd2 (SET domain containing 2, histone lysine methyltransferase): implicated via orthology, IEA based on SETD2 (Hsa)
- Xrcc1 (X-ray repair cross complementing 1): implicated via orthology, IEA based on XRCC1 (Hsa)
- Bcl10 (BCL10, immune signaling adaptor): implicated via orthology, IEA based on BCL10 (Hsa)
- Acvr1b (activin A receptor type 1B): implicated via orthology, IEA based on ACVR1B (Hsa)
- Mcam (melanoma cell adhesion molecule): marker, IEP PMID:23621518
- Ada (adenosine deaminase): marker via orthology, IEA based on ADA (Hsa)
- Htra1 (HtrA serine peptidase 1): marker via orthology, IEA based on HTRA1 (Hsa)
- Nat1 (N-acetyltransferase 1): implicated via orthology, IEA based on NAT2 (Hsa)
- Gstm2 (glutathione S-transferase mu 2): implicated via orthology, IEA based on GSTM1 (Hsa)
- Gstm1 (glutathione S-transferase mu 1): implicated via orthology, IEA based on GSTM1 (Hsa)
- Nat3 (N-acetyltransferase 3): implicated via orthology, IEA based on NAT2 (Hsa)
- Nat2 (N-acetyltransferase 2): implicated via orthology, IEA based on NAT2 (Hsa)
- Wt1 (WT1 transcription factor): implicated via orthology, IEA based on WT1 (Hsa)

Further genes annotated to more specific terms (19):
- Bap1 (BRCA1 associated deubiquitinase 1)
- Cdkn2a (cyclin-dependent kinase inhibitor 2A)
- Chrna7 (cholinergic receptor nicotinic alpha 7 subunit)
- Emx2 (empty spiracles homeobox 2)
- Ezh2 (enhancer of zeste 2 polycomb repressive complex 2 subunit)
- Fmr1 (fragile X messenger ribonucleoprotein 1)
- Fxr1 (FMR1 autosomal homolog 1)
- Fxr2 (FMR1 autosomal homolog 2)
- Il7r (interleukin 7 receptor)
- Kdm6a (lysine demethylase 6A)
- Mir192 (microRNA 192)
- Mir193a (microRNA 193a)
- Mir200b (microRNA 200b)
- Mlh1 (mutL homolog 1)
- Ncoa2 (nuclear receptor coactivator 2)
- Nf2 (NF2, moesin-ezrin-radixin like (MERLIN) tumor suppressor)
- Slc7a5 (solute carrier family 7 member 5)
- Smo (smoothened, frizzled class receptor)
- Traf7 (TNF receptor associated factor 7)

Disease: malignant mesothelioma
A cell type cancer that has material basis in mesothelial tissue that develops from the thin layer of tissue that covers many of the internal organs. Exposure to airborne asbestos particles increases one's risk of developing malignant mesothelioma.
Identifier: DOID:1790
Synonyms: advanced malignant mesothelioma; asbestos-related malignant mesothelioma; diffuse malignant mesothelioma; malignant tumor of mesothelium; MESOM; somatic mesothelioma
Parent terms: is a squamous cell carcinoma; is a Mesothelioma; is a Lung Neoplasms
Child terms with annotated genes: peritoneal mesothelioma (1); sarcomatoid mesothelioma (1); malignant pleural mesothelioma (18)
